microRNA set: negative regulation of lipoprotein metabolic process (GO:0050748)
Species: Homo sapiens
Database: miEAA, GO Annotations indirect mature

microRNAs (50):
hsa-let-7a-5p, hsa-let-7c-5p, hsa-miR-124-3p, hsa-miR-1273h-5p, hsa-miR-142-3p, hsa-miR-149-3p, hsa-miR-17-3p, hsa-miR-192-5p, hsa-miR-196a-5p, hsa-miR-204-5p, hsa-miR-215-5p, hsa-miR-218-5p, hsa-miR-24-3p, hsa-miR-30a-5p, hsa-miR-30b-3p, hsa-miR-30c-1-3p, hsa-miR-30c-2-3p, hsa-miR-30c-5p, hsa-miR-3122, hsa-miR-32-5p, hsa-miR-320a-3p, hsa-miR-338-3p, hsa-miR-34a-5p, hsa-miR-34c-5p, hsa-miR-3689a-3p,
hsa-miR-3689b-3p, hsa-miR-3689c, hsa-miR-383-3p, hsa-miR-3913-5p, hsa-miR-4284, hsa-miR-449a, hsa-miR-449b-5p, hsa-miR-450a-1-3p, hsa-miR-4728-5p, hsa-miR-486-3p, hsa-miR-548c-3p, hsa-miR-5693, hsa-miR-6089, hsa-miR-6513-5p, hsa-miR-6779-5p, hsa-miR-6780a-5p, hsa-miR-6785-5p, hsa-miR-6788-5p, hsa-miR-6799-5p, hsa-miR-6883-5p, hsa-miR-7106-5p, hsa-miR-7977, hsa-miR-887-5p, hsa-miR-92b-3p, hsa-miR-98-5p
